SLC66A2 (Homo sapiens): relations recorded in curated interaction databases

SLC66A2 interacts with ADH5 (IntAct/BioGRID) [PMID 21988832]; AQP6 (IntAct/BioGRID) [PMID 32296183]; BEST2 (IntAct/BioGRID) [PMID 32296183]; CD79A (IntAct/BioGRID) [PMID 32296183]; CLCN7 (IntAct/BioGRID) [PMID 32296183]; DIABLO (IntAct/BioGRID) [PMID 32296183]; FBLN1 (IntAct/BioGRID) [PMID 32296183]; FUNDC2 (IntAct/BioGRID) [PMID 32296183]; GJA8 (IntAct/BioGRID) [PMID 32296183]; GPR152 (IntAct/BioGRID) [PMID 32296183]; IL10RA (IntAct/BioGRID) [PMID 32296183]; KCNK5 (IntAct/BioGRID) [PMID 32296183]; MFSD14B (IntAct/BioGRID) [PMID 32296183]; MGLL (IntAct/BioGRID) [PMID 32296183]; PACSIN1 (IntAct) [PMID 31413325]; RHBDD1 (IntAct/BioGRID) [PMID 32296183]; SLC10A1 (IntAct/BioGRID) [PMID 32296183]; SLC10A6 (IntAct/BioGRID) [PMID 32296183]; SLC25A46 (IntAct/BioGRID) [PMID 32296183]; SLC35E3 (IntAct/BioGRID) [PMID 32296183]; STX12 (IntAct/BioGRID) [PMID 32296183]; TMEM31 (BioGRID) [PMID 32296183]; TMEM44 (IntAct/BioGRID) [PMID 32296183]; TMEM80 (IntAct/BioGRID) [PMID 32296183]; TRIM25 (BioGRID) [PMID 29117863].
SLC66A2 interacts with ZFYVE27 (IntAct/BioGRID) [PMID 32296183].